GO term: regulation of proteasomal ubiquitin-dependent protein catabolic process
Species: Mus musculus
Database: Gene Ontology annotations
Description: Any process that modulates the frequency, rate or extent of the breakdown of a protein or peptide by hydrolysis of its peptide bonds, initiated by the covalent attachment of ubiquitin, and mediated by the proteasome.
Identifier: GO:0032434
Parent terms: is a regulation of proteasomal protein catabolic process; is a regulation of ubiquitin-dependent protein catabolic process
Regulates: regulates proteasome-mediated ubiquitin-dependent protein catabolic process
Child terms with annotated genes: negative regulation of proteasomal ubiquitin-dependent protein catabolic process (51); positive regulation of proteasomal ubiquitin-dependent protein catabolic process (82); regulation of SCF-dependent proteasomal ubiquitin-dependent protein catabolic process (8); regulation of anaphase-promoting complex-dependent catabolic process (4)
Aspect: biological process
Evidence codes: IBA biological aspect of ancestor; IDA direct assay; IEA electronic annotation; IMP mutant phenotype; IPI physical interaction; ISO sequence orthology; ISS sequence or structural similarity

Genes annotated directly (16):
- Araf (Araf proto-oncogene, serine/threonine kinase): involved in, ISS; IEA; ISO
- Clec16a (C-type lectin domain family 16, member A): involved in, IPI with Rnf41 PMID:36822331
- Commd1 (COMM domain containing 1): involved in, ISS; IBA; IEA; ISO
- Dda1 (DET1 and DDB1 associated 1): involved in, IEA
- Desi1 (desumoylating isopeptidase 1): involved in, IBA; IEA; ISO
- Foxf2 (forkhead box F2): involved in, IEA; ISO
- Glmn (glomulin, FKBP associated protein): acts upstream of or within, ISO | involved in, IBA
- Gna12 (guanine nucleotide binding protein, alpha 12): involved in, IMP PMID:22609986; IEA; ISO
- Rad23a (RAD23 homolog A, nucleotide excision repair protein): involved in, ISO
- Rad23b (RAD23 homolog B, nucleotide excision repair protein): involved in, IEA; ISO
- Ube2k (ubiquitin-conjugating enzyme E2K): acts upstream of or within, IDA PMID:18710920
- Ubqln4 (ubiquilin 4): involved in, ISS; IEA; ISO
- Ufl1 (UFM1 specific ligase 1): acts upstream of or within, ISO
- Wnt10b (WNT family member 10B): acts upstream of or within, IDA PMID:19056892; IMP PMID:19056892
- Xpo1 (exportin 1): involved in, IEA; ISO
- Zfp418 (zinc finger protein 418): involved in, IMP PMID:33249983; ISS; IEA

Further genes annotated to more specific terms (124):
- Akt1 (Akt serine/threonine kinase 1)
- Atg7 (autophagy related 7)
- Aurka (aurora kinase A)
- Axin1 (axin 1)
- Axin2 (axin 2)
- Bag5 (BCL2-associated athanogene 5)
- Bag6 (BCL2-associated athanogene 6)
- Bbs7 (Bardet-Biedl syndrome 7)
- Caml (calcium modulating ligand)
- Cbfa2t3 (CBFA2/RUNX1 translocation partner 3)
- Cbx4 (chromobox 4)
- Ccar2 (cell cycle activator and apoptosis regulator 2)
- Ccdc6 (coiled-coil domain containing 6)
- Cdc20 (cell division cycle 20)
- Cdc20b (cell division cycle 20B)
- Chfr (checkpoint with forkhead and ring finger domains)
- Clu (clusterin)
- Cop1 (COP1, E3 ubiquitin ligase)
- Csnk1a1 (casein kinase 1, alpha 1)
- Csnk1d (casein kinase 1, delta)
- Csnk1e (casein kinase 1, epsilon)
- Csnk2a2 (casein kinase 2, alpha prime polypeptide)
- Csnk2b (casein kinase 2, beta polypeptide)
- Dab2 (disabled 2, mitogen-responsive phosphoprotein)
- Ddrgk1 (DDRGK domain containing 1)
- Det1 (DET1 partner of COP1 E3 ubiquitin ligase)
- Dnajb2 (DnaJ heat shock protein family (Hsp40) member B2)
- Dvl1 (dishevelled segment polarity protein 1)
- Eif3h (eukaryotic translation initiation factor 3, subunit H)
- Fbxo22 (F-box protein 22)
- Fbxo32 (F-box protein 32)
- Fbxo38 (F-box protein 38)
- Fbxw7 (F-box and WD-40 domain protein 7)
- Fbxw8 (F-box and WD-40 domain protein 8)
- Fhit (fragile histidine triad gene)
- Fzr1 (fizzy and cell division cycle 20 related 1)
- Gabarap (gamma-aminobutyric acid receptor associated protein)
- Gba1 (glucosylceramidase beta 1)
- Gclc (glutamate-cysteine ligase, catalytic subunit)
- Gipc1 (GIPC PDZ domain containing family, member 1)
- Gsk3a (glycogen synthase kinase 3 alpha)
- Gsk3b (glycogen synthase kinase 3 beta)
- Hamp (hepcidin antimicrobial peptide)
- Hamp2 (hepcidin antimicrobial peptide 2)
- Hfe (homeostatic iron regulator)
- Hsp90ab1 (heat shock protein 90 alpha (cytosolic), class B member 1)
- Hspa1a (heat shock protein family A (Hsp70) member 1A)
- Hspa1b (heat shock protein family A (Hsp70) member 1B)
- Hspbp1 (HSPA (heat shock 70kDa) binding protein, cytoplasmic cochaperone 1)
- Igf2bp2 (insulin-like growth factor 2 mRNA binding protein 2)
- Il33 (interleukin 33)
- Kat2a (K(lysine) acetyltransferase 2A)
- Klhl40 (kelch-like 40)
- Lrrk2 (leucine-rich repeat kinase 2)
- Map1a (microtubule-associated protein 1 A)
- Mapk3 (mitogen-activated protein kinase 3)
- Mapk8 (mitogen-activated protein kinase 8)
- Mapk9 (mitogen-activated protein kinase 9)
- Mdm2 (MDM2 proto-oncogene)
- Mtm1 (X-linked myotubular myopathy gene 1)
- Mtor (mechanistic target of rapamycin kinase)
- N4bp1 (NEDD4 binding protein 1)
- Nkd2 (naked cuticle 2)
- Nop53 (NOP53 ribosome biogenesis factor)
- Nub1 (negative regulator of ubiquitin-like proteins 1)
- Ogt (O-linked N-acetylglucosamine (GlcNAc) transferase (UDP-N-acetylglucosamine:polypeptide-N-acetylglucosaminyl transferase))
- Pabir1 (PP2A A alpha (PPP2R1A) and B55A (PPP2R2A) interacting phosphatase regulator 1)
- Pabir2 (PABIR family member 2)
- Pabpn1l (poly(A)binding protein nuclear 1-like)
- Paqr3 (progestin and adipoQ receptor family member III)
- Park7 (Parkinson disease (autosomal recessive, early onset) 7)
- Pbk (PDZ binding kinase)
- Phf20l1 (PHD finger protein 20-like 1)
- Pias1 (protein inhibitor of activated STAT 1)
- Plk1 (polo like kinase 1)
- Plk2 (polo like kinase 2)
- Plk3 (polo like kinase 3)
- Prickle1 (prickle planar cell polarity protein 1)
- Prkn (parkin RBR E3 ubiquitin protein ligase)
- Psen1 (presenilin 1)
- Psen2 (presenilin 2)
- Psmd10 (proteasome (prosome, macropain) 26S subunit, non-ATPase, 10)
- Rack1 (receptor for activated C kinase 1)
- Rbx1 (ring-box 1)
- Rchy1 (ring finger and CHY zinc finger domain containing 1)
- Rnf180 (ring finger protein 180)
- Rpl11 (ribosomal protein L11)
- Rybp (RING1 and YY1 binding protein)
- Senp1 (SUMO1/sentrin specific peptidase 1)
- Set (SET nuclear proto-oncogene)
- Sh3rf2 (SH3 domain containing ring finger 2)
- Shh (sonic hedgehog signaling molecule)
- Sirt1 (sirtuin 1)
- Sirt2 (sirtuin 2)
- Sirt6 (sirtuin 6)
- Smarcc1 (SWI/SNF related BAF chromatin remodeling complex subunit C1)
- Socs4 (suppressor of cytokine signaling 4)
- Socs5 (suppressor of cytokine signaling 5)
- Stk33 (serine/threonine kinase 33)
- Stub1 (STIP1 homology and U-Box containing protein 1)
- Styx (serine/threonine/tyrosine interaction protein)
- Sumo1 (small ubiquitin-like modifier 1)
- Sumo2 (small ubiquitin-like modifier 2)
- Taf9 (TATA-box binding protein associated factor 9)
- Tlk2 (tousled-like kinase 2 (Arabidopsis))
- Trf (transferrin)
- Trib1 (tribbles pseudokinase 1)
- Trib2 (tribbles pseudokinase 2)
- Trib3 (tribbles pseudokinase 3)
- Trim39 (tripartite motif-containing 39)
- Ttc36 (tetratricopeptide repeat domain 36)
- Ube2v2 (ubiquitin-conjugating enzyme E2 variant 2)
- Ubxn1 (UBX domain protein 1)
- Uchl5 (ubiquitin carboxyl-terminal esterase L5)
- Usp26 (ubiquitin specific peptidase 26)
- Usp38 (ubiquitin specific peptidase 38)
- Usp5 (ubiquitin specific peptidase 5 (isopeptidase T))
- Usp7 (ubiquitin specific peptidase 7)
- Usp9x (ubiquitin specific peptidase 9, X chromosome)
- Vcp (valosin containing protein)
- Wac (WW domain containing adaptor with coiled-coil)
- Zer1 (zyg-11 related, cell cycle regulator)
- Zfand2a (zinc finger, AN1-type domain 2A)
- Zyg11b (zyg-ll family member B, cell cycle regulator)
